# normal deactivation of mitotic spindle assembly checkpoint

Organism: Schizosaccharomyces pombe
Source: PomBase single-locus phenotype annotations

A cell cycle checkpoint phenotype in which deactivation of the mitotic spindle assembly checkpoint is normal (i.e. indistinguishable from wild type. The mitotic spindle assembly checkpoint normally delays the metaphase/anaphase transition of a mitotic nuclear division until the spindle is correctly assembled and chromosomes are attached to the spindle.

Genes whose perturbation gives this phenotype (4):
- pab1 (serine/threonine protein phosphatase PP2A regulatory subunit B-55 Pab1): pab1delta (deletion, Other) PMID:36006032
- ppa1 (serine/threonine protein phosphatase PP2A catalytic subunit Ppa1): ppa1delta (deletion, Other) PMID:36006032
- ppa2 (serine/threonine protein phosphatase PP2A catalytic subunit Ppa2): ppa2delta (deletion, Other) PMID:36006032
- ppa3 (protein phosphatase type 2A): ppa3delta (deletion, Other) PMID:36006032

Identifier: FYPO:0005728
Synonyms: normal deactivation of mitotic cell cycle spindle assembly checkpoint; normal mitotic spindle assembly checkpoint deactivation; normal mitotic spindle assembly checkpoint silencing
Parent terms: is a normal mitotic spindle assembly checkpoint
